STAT1 (signal transducer and activator of transcription 1)
Homo sapiens, ChEA3 tissue library, prostate

Content: genes co-expressed with the factor in samples of this tissue

Co-expressed genes (300):
DDX60, OAS2, PARP9, IFIT1, IFIT3, HERC6, RIGI, IFIH1, RSAD2, CMPK2, PARP14, IFI44L, OAS3, BST2, SAMD9, OAS1, DTX3L, SAMD9L, MX1, PLSCR1, IFI27, IFIT2, IFI44, SP110, IRF9,
DDX60L, IFITM1, RP13-347D8.1, TNFSF10, EIF2AK2, MAP4K3, B2M, IFIT5, UBE2L6, ISG15, STS, CTD-2521M24.13, MX2, FMR1NB, BARX1, IFI35, LGALS3BP, GAGE12C, GAGE12D, OR52E4, SPATS2L, SSMEM1, OR52Q1P, PPP4R3B, FPR3,
IFI6, USP9YP11, B3GALNT1, SHFL, PFN2, MSN, FAM13A, OR52E8, BTN3A3, DHX58, BTN3A1, OR52N4, OR56A4, DDHD2, OR52E7P, F5, FAM219A, EGF, CHST2, ETV4, MTCO3P31, SLC5A1, CDK17, TIA1, RNF19A,
SPRY4, MAP9, NFYAP1, PARP10, NR3C1, PRYP3, HLA-DRB8, SYTL5, HIF1A, MTATP6P31, PLOD2, MAGEB17, OR52N2, PARP12, SLC10A5, APOL6, UBE3AP2, CH507-154B10.3, SLC5A12, OR52T1P, OR8B3, ATP2B3, FBXO39, IRF7, SP100,
CA4, AFTPH, WASHC5, OR52N1, HSH2D, SGCD, OR52B5P, PRY2, NOX1, ERLEC1, TNFRSF11A, LAS1L, OR52E5, USP18, CXADR, HLA-B, FSTL1, OR56A5, PRSS23, OXR1, YPEL5, GLO1, RUFY4, RFX6, GSDMD,
MGAT5, NNAT, ITM2B, INSIG2, CXCL10, RTP4, DLG2, USP9YP19, TDRD7, APOL3, ARHGAP18, RBM20, OFD1P10Y, KDM3A, TMEM45B, RHOQ, ZNF558, POLR2K, HLA-C, PBX3, WDFY1, OFD1P12Y, OR11J5P, TRAM1, H2AP,
CNN3, MGAT4A, PLPP5, FRG2GP, LIPG, UBXN4, CH507-236L23.4, IMPA1, RPL39P40, NSMCE2, NDRG1, ARGLU1, TMEM123, FN1, ATP6V1C1, RPL30, OFD1P9Y, OFD1P13Y, TUT7, CDY14P, CDY23P, RBMY2AP, TMEM39A, CXCL11, SOCS5,
PLAT, LGR4, TM4SF1, ELOCP11, ELOCP16, RNF139, TPPP3, TBC1D3, OR52K3P, OR56A1, RNF170, USP9YP30, HLA-A, LYPD6, XKRX, DAPL1, AKAP12, RBMY1J, BHLHE41, HELZ2, CRYBA4, CTSO, OR8B8, AC007322.7, OR8D1,
RP1-127L4.10, OLFM5P, CLK1, ATF2, KISS1R, ATG16L1, TTC32, FBXO11, XKRYP4, XKRYP5, PDE8B, MTND4P13, TBC1D23, SOX21, TPD52, SCNN1B, NCOA3, TRIP12, IFT57, BACH1, OR8B4, USP9YP12, APOL2, RB1CC1, RNMT,
TMEM87A, RAB5A, TRIM21, ANKRD28, PCMTD2, CTB-16J4.1, EGLN1, DZIP1, CDH10, NAMPTP1, CDY15P, RIN2, TRGV10, LAMP3, MOB1A, ELOCP15, ELOCP8, ZNF251, QRSL1P1, ZNF700, LCP1, P2RY1, ZNF395, ZCCHC2, HPSE2,
PLPBP, HSD17B11, UBA7, ELOCP17, MALT1, CDY12P, CDY13P, ACSM1, LXN, RP11-427G18.1, RP11-1036E20.7, MARCHF7, EPSTI1, PIK3C3, ENC1, RBMY1KP, CIMAP1B, HERC5, XK, AC009947.2, ZSCAN5B, TRBV26OR9-2, ZNFX1, AC009947.5, RP11-665E10.5,
TRIM34, ZNF560, P4HA1, TMEM230, CLIP4, VSTM5, MTND2P33, UQCC1, VAPA, EXT1, RP11-467M13.3, CASP8, AC093850.1, TRIM5, TAP1, PROS1, SPAG1, HSFY6P, PDE3A, XAF1, AP004289.1, SNX16, USP9YP26, NSD3, RBMY2JP
